Organism: Homo sapiens
Source: ChEA3 tissue library, hematopoietic
Content: genes co-expressed with the factor in samples of this tissue

Co-expressed genes (300):
HOXA6, HOXA5, HOXA10, VIM, INPPL1, NKX2-3, STAC3, AC055876.1, SLC38A10, OSBPL5, CARD9, GOLGA8N, TBC1D9B, MAN2B1, CHPF2, TRBV8-2, SLC75A1, AK2, HOXB3, KCNAB2, ACADVL, SPN, HOMER3, COL4A5, CHD3,
SH3BP1, HDAC10, HOXA11, MYO1G, HNRNPL, ESYT2, ATP8B4, ARHGAP4, RP3-431A14.4, PARVG, MACROH2A1, COL9A2, FLNA, CICP14, ETS2, PLCB2, ZNF768, PPP6R1, TMEM102, AKT1, NCKAP1L, MBOAT7, AHNAK, MYO15B, DLG4,
CACNA2D4, ELF4, RP11-578F21.10, CCL23, DMXL2, ACIN1, ATP6AP1, CLCN7, TYRP1, LTB4R2, CLEC11A, SLC45A3, RP5-991C6.2, ATXN7L3, BAHCC1, RNF220, LRCH4, DGKZ, AIFM3, APH1A, LENG8, STING1, SF1, TP53INP2, TPT1,
OS9, SRRM2, DDX39B, FBXL19, TNRC18, GANAB, PKD1P1, JUN, ANAPC2, VSIR, DPP7, TPP1, PLXNB2, RPS24, FOSB, LAMP1, MTA1, RP11-958N24.1, ARHGEF2, SIRPB3P, MFSD1, TGOLN2, RFX8, SDF4, RPL26,
NOP9, HNRNPUL2, U2AF2, RP11-1212A22.1, FLT3, H1-10, MCL1, BLTP2, SUN2, KB-1572G7.5, NEURL4, FOXC1, DOCK2, PPAN-P2RY11, EWSR1, TMEM259, ANXA1, CCDC88B, SPNS2, MEF2D, PIWIL4, ACTN4, GNAI2, MGAT4B, KDM5C,
SUGP2, CFD, DDX17, PI4KA, NPEPL1, ACTR2, CTSD, NUP210, SRGN, CEBPA, RALGDS, FUT4, ARTN, ZBTB12, APOBR, FIGNL2, ARRB1, EIF4A1, CAPN1, ARHGEF1, IL33R, EMB, RASGRP2, RALY, FOSL2,
FES, RPL22, ZDHHC8, ATG16L2, PLD3, TMEM164, P2RY4, SNRNP70, RP11-488L18.4, GRK2, ATF6B, ARHGAP33, MYADM, MLC1, HNRNPUL1, TGFB1, GAA, SSH3, TTYH3, RP11-201K10.3, PKN1, RAB5C, EIF4H, TELO2, RPL10A,
CLASRP, AP5B1, SLC26A1, GRN, WASH5P, TRGC1, ACTR1B, CPXM1, CYBA, ST3GAL4, GOLGA8Q, SPI1, CDC50A, NCOR2, FBRS, CLIP2, RASAL3, KRT17P2, HNRNPA0, CT45A5, ARF3, RP4-816N1.8, GNB1, TLN1, KLF6,
RHPN1, IER2, HNRNPK, TAGLN2, UNC13D, SMIM17, USP19, ACAP3, ZYX, RAB35, FLII, IRF2BP2, PPP1R9B, PRDM8, GOLGA8M, ABCC1, MBNL1, C11orf21, MYH9, RXFP2, ZNF316, MSN, RFLNB, MBD6, PTTG1IP,
PARP10, USP20, CAPN15, JUND, ARHGDIA, RP11-26F2.2, RPS4X, CAT, RAB44, H3-3B, PRR12, ITGA7, KLF13, SIPA1, DNM1P32, ARHGAP45, MARK2, FRAT1, HNRNPUL2-BSCL2, MARCKSL1P1, VAT1, FURIN, ABHD2, CTSG, HTR7,
PTBP1, IRX5, QSOX1, DCAF15, PCSK4, RP11-1180F24.1, ATXN2L, XBP1, BRD2, APLP2, MAZ, PRRC2A, MAP1LC3A, STAT6, RPS6KA4, NDOR1, CTSZ, CHMP4B, RNASE2, RAI1, APOC4-APOC2, CPSF7, PWWP2B, PPP1R12C, PIEZO1,
BMI1, CABIN1, PLXND1, SLC38A12, IRX3, SSBP4, PLPPR3, ITPRID2, CFL1, EEF2, NBEAL2, SRSF5, RGL2, CORO1B, TRAF7, RPL12, SEC61A1, GRAMD4, NOTCH1, DLST, SENP3, CTC-281F24.5, ADGRE5, BTBD2, LMF2

Transcription factor: HOXA9 (homeobox A9)
